# lens induction in camera-type eye

Organism: Canis lupus familiaris
Source: Gene Ontology annotations
Aspect: biological process
Evidence codes: IEA electronic annotation

Signaling at short range between the head ectoderm and the optic vesicle that results in the head ectoderm forming a lens.

Genes annotated directly (1):
- HIPK2 (homeodomain interacting protein kinase 2): involved in, IEA

Identifier: GO:0060235
Parent terms: is a developmental induction; part of lens morphogenesis in camera-type eye
